# type I interferon receptor binding

Organism: Homo sapiens
Source: Gene Ontology annotations
Aspect: molecular function
Evidence codes: IBA biological aspect of ancestor; IDA direct assay; NAS non-traceable author statement; TAS traceable author statement

Binding to an interferon-type I receptor, a heterodimeric complex composed of an alpha subunit (IFNAR1) and a beta subunit (IFNAR2).

Genes annotated directly (7):
- IFNK (interferon kappa): enables, IDA PMID:11514542; IBA
- IFNA16 (interferon alpha 16): enables, TAS PMID:6548765; IBA
- IFNA17 (interferon alpha 17): enables, TAS PMID:3891272; IBA
- IFNA2 (interferon alpha 2): enables, TAS PMID:6158094; IBA
- IFNA4 (interferon alpha 4): enables, TAS PMID:3891272; IBA
- IFNB1 (interferon beta 1): enables, NAS PMID:2414376; IBA
- IFNA7 (interferon alpha 7): enables, TAS PMID:2995168; IBA

Genes annotated directly: enables, IBA (8):
- IFNA10 (interferon alpha 10)
- IFNA14 (interferon alpha 14)
- IFNA21 (interferon alpha 21)
- IFNA5 (interferon alpha 5)
- IFNA6 (interferon alpha 6)
- IFNA8 (interferon alpha 8)
- IFNE (interferon epsilon)
- IFNW1 (interferon omega 1)

Identifier: GO:0005132
Synonyms: interferon-alpha/beta receptor binding
Parent terms: is a cytokine receptor binding; is a protein-containing complex binding
